endothelin B receptor binding
Xenopus tropicalis, Gene Ontology annotations

Binding to an endothelin B receptor.

Identifier: GO:0031708
Parent terms: is a bombesin receptor binding
Aspect: molecular function
Evidence codes: IBA biological aspect of ancestor

Genes annotated directly (3):
- edn1 (endothelin 1): enables, IBA
- edn3 (endothelin-3): enables, IBA
- edn2 (endothelin 2): enables, IBA
